catalase activity
Danio rerio, ZFIN single-gene phenotypes, by affected structure or process

Catalysis of the reaction: 2 H2O2 = O2 + 2 H2O.

Identifier: GO:0004096
Synonyms: catalase reaction
Parent terms: is a peroxidase activity
Aspect: molecular function

Genes whose perturbation gives this phenotype (2):
- pink1 (PTEN induced kinase 1): (decreased process quality) WT + MO5-pink1 ZDB-PUB-130313-12
- pycr1a (pyrroline-5-carboxylate reductase 1a): (decreased efficacy) pycr1a<cy51/cy51> (AB) ZDB-PUB-190517-1
